tRNA wobble uridine modification
Schizosaccharomyces pombe, Gene Ontology annotations

The process in which a uridine at position 34 of a tRNA is post-transcriptionally modified. The wobble nucleoside of the tRNA sequence  (position 34) corresponds to the first position of the anticodon.

Identifier: GO:0002098
Parent terms: is a tRNA wobble base modification
Child terms with annotated genes: tRNA wobble position uridine thiolation (7); tRNA wobble base 5-methoxycarbonylmethyl-2-thiouridinylation (6); mitochondrial tRNA wobble uridine modification (4)
Aspect: biological process
Evidence codes: IBA biological aspect of ancestor; IEA electronic annotation; ISO sequence orthology; ISS sequence or structural similarity; NAS non-traceable author statement

Genes annotated directly (11):
- ctu1 (cytosolic thiouridylase subunit Ctu1): involved in, IEA; ISS
- trm9 (tRNA (uridine) methyltransferase trm9): involved in, IBA
- elp4 (elongator complex subunit Elp4): involved in, NAS PMID:22768388; IEA; IBA
- elp5 (elongator complex subunit Elp5): involved in, NAS PMID:22768388; IEA; ISO
- elp6 (elongator complex subunit Elp6): involved in, NAS PMID:22768388; IEA
- elp2 (elongator complex subunit Elp2): involved in, NAS PMID:22768388; IEA; ISO
- mss1 (GTPase mss1): involved in, IBA
- elp1 (elongator subunit Iki3): involved in, NAS PMID:22768388; IEA
- ats1 (RCC domain-containing protein Ats1): involved in, ISO
- elp3 (elongator complex histone acetyltransferase subunit Elp3): involved in, NAS PMID:22768388
- kti12 (elongator complex-associated protein Kti2): involved in, ISO; IBA

Genes annotated directly: involved in, IEA (5):
- ctu2 (cytosolic thiouridylase subunit Ctu2)
- ips1 (GIDA family tRNA uridine 5-carboxymethylaminomethyl modification enzyme)
- nfs1 (cysteine desulfurase Nfs1)
- uba42 (thiosulfate sulfurtransferase)
- urm1 (ubiquitin-like protein modifier Urm1)

Complexes and other annotated entities (1):
- Elongator holoenzyme complex: involved in, NAS PMID:22768388

Further genes annotated to more specific terms (4):
tum1, slm3, dph3, cbr1
